# PGM3-CDG ORPHA:443811

Organism: Homo sapiens
Source: Enrichr library Orphanet Augmented 2021
Set type: genes associated with a disease
Resource: http://www.orphadata.org/

Genes (101):
- ACO1 (aconitase 1)
- ADAM9 (ADAM metallopeptidase domain 9)
- ARF4 (ARF GTPase 4)
- ARL1 (ARF like GTPase 1)
- ASPH (aspartate beta-hydroxylase)
- BPNT2 (3'(2'), 5'-bisphosphate nucleotidase 2)
- CALU (calumenin)
- CANX (calnexin)
- CLDN12 (claudin 12)
- CLIC4 (CLIC family member 4)
- CLTC (clathrin heavy chain)
- COPB1 (coat protein complex I subunit beta 1)
- COPB2 (coat protein complex I subunit beta 2)
- DCBLD2 (discoidin, CUB and LCCL domain containing 2)
- DCUN1D4 (defective in cullin neddylation 1 domain containing 4)
- DDAH1 (dimethylarginine dimethylaminohydrolase 1)
- DOCK7 (dedicator of cytokinesis 7)
- DPY19L4 (dpy-19 like 4)
- ENAH (ENAH actin regulator)
- ERRFI1 (ERBB receptor feedback inhibitor 1)
- EXTL2 (exostosin like glycosyltransferase 2)
- FAM114A1 (family with sequence similarity 114 member A1)
- FAT1 (FAT atypical cadherin 1)
- FERMT2 (FERM domain containing kindlin 2)
- FKBP14 (FKBP prolyl isomerase 14)
- FN1 (fibronectin 1)
- GFPT1 (glutamine--fructose-6-phosphate transaminase 1)
- GNG12 (G protein subunit gamma 12)
- GPX8 (glutathione peroxidase 8 (putative))
- HACD3 (3-hydroxyacyl-CoA dehydratase 3)
- HDLBP (high density lipoprotein binding protein)
- IBTK (inhibitor of Bruton tyrosine kinase)
- ITGAV (integrin subunit alpha V)
- KCTD3 (potassium channel tetramerization domain containing 3)
- KDELR2 (KDEL endoplasmic reticulum protein retention receptor 2)
- KDELR3 (KDEL endoplasmic reticulum protein retention receptor 3)
- LAMB1 (laminin subunit beta 1)
- LAMC1 (laminin subunit gamma 1)
- LARP4 (La ribonucleoprotein 4)
- LCA5 (lebercilin LCA5)
- LGR4 (leucine rich repeat containing G protein-coupled receptor 4)
- LMAN1 (lectin, mannose binding 1)
- LOX (lysyl oxidase)
- LRIG3 (leucine rich repeats and immunoglobulin like domains 3)
- MAP4K3 (mitogen-activated protein kinase kinase kinase kinase 3)
- MCFD2 (multiple coagulation factor deficiency 2, ER cargo receptor complex subunit)
- MID1 (midline 1)
- MORF4L2 (mortality factor 4 like 2)
- MPDZ (multiple PDZ domain crumbs cell polarity complex component)
- MYO1B (myosin IB)
- NCKAP1 (NCK associated protein 1)
- PALS1 (protein associated with LIN7 1, MAGUK p55 family member)
- PCYOX1 (prenylcysteine oxidase 1)
- PGM3 (phosphoglucomutase 3)
- PIK3C2A (phosphatidylinositol-4-phosphate 3-kinase catalytic subunit type 2 alpha)
- PLOD2 (procollagen-lysine,2-oxoglutarate 5-dioxygenase 2)
- PLS3 (plastin 3)
- PPIC (peptidylprolyl isomerase C)
- PRRC1 (proline rich coiled-coil 1)
- PRRG1 (proline rich and Gla domain 1)
- PTPN21 (protein tyrosine phosphatase non-receptor type 21)
- PTPRG (protein tyrosine phosphatase receptor type G)
- RAB23 (RAB23, member RAS oncogene family)
- RAI14 (retinoic acid induced 14)
- RARS1 (arginyl-tRNA synthetase 1)
- RASSF8 (Ras association domain family member 8)
- RBFOX2 (RNA binding fox-1 homolog 2)
- RCN1 (reticulocalbin 1)
- RDX (radixin)
- RHOBTB3 (Rho related BTB domain containing 3)
- RND3 (Rho family GTPase 3)
- SEC23A (SEC23 homolog A, COPII component)
- SEC31A (SEC31 homolog A, COPII component)
- SEPTIN11 (septin 11)
- SEPTIN2 (septin 2)
- SH3D19 (SH3 domain containing 19)
- SLC30A9 (solute carrier family 30 member 9)
- SLC39A14 (solute carrier family 39 member 14)
- SMAD5 (SMAD family member 5)
- SMARCA1 (SNF2 related chromatin remodeling ATPase 1)
- SNX7 (sorting nexin 7)
- SSR3 (signal sequence receptor subunit 3)
- TCAF1 (TRPM8 channel associated factor 1)
- TEAD1 (TEA domain transcription factor 1)
- TJP1 (tight junction protein 1)
- TMED2 (transmembrane p24 trafficking protein 2)
- TMED7 (transmembrane p24 trafficking protein 7)
- TMEM263 (transmembrane protein 263)
- TMTC3 (transmembrane O-mannosyltransferase targeting cadherins 3)
- TNPO1 (transportin 1)
- TOM1L1 (target of myb1 like 1 membrane trafficking protein)
- TSPAN6 (tetraspanin 6)
- TWF1 (twinfilin actin binding protein 1)
- TWSG1 (twisted gastrulation BMP signaling modulator 1)
- UACA (uveal autoantigen with coiled-coil domains and ankyrin repeats)
- UGDH (UDP-glucose 6-dehydrogenase)
- UGGT2 (UDP-glucose glycoprotein glucosyltransferase 2)
- USO1 (USO1 vesicle transport factor)
- YAP1 (Yes1 associated transcriptional regulator)
- YES1 (YES proto-oncogene 1, Src family tyrosine kinase)
- ZNF112 (zinc finger protein 112)
